# PD227820

Organism: Homo sapiens
Source: Probes & Drugs

Targets (9):
- PLA2G1B (phospholipase A2 group IB): biochemical pActivity 4.87
- BLA(TEM-2): biochemical pActivity 6.04
- ALDH1A1 (aldehyde dehydrogenase 1 family member A1): biochemical pActivity 4.55
- LMNA (lamin A/C): biochemical pActivity 5.4
- PTPN11 (protein tyrosine phosphatase non-receptor type 11): biochemical pActivity 5.0
- HPGD (15-hydroxyprostaglandin dehydrogenase): biochemical pActivity 4.5
- ATG4B (autophagy related 4B cysteine peptidase): biochemical pActivity 4.76
- KDM4E (lysine demethylase 4E): biochemical pActivity 4.5
- M1AAP: biochemical pActivity 4.18
